Set: nf-kappab complex
Species: Homo sapiens
Database: Harmonizome dataset COMPARTMENTS Text-mining Protein Localization Evidence Scores
Description: A protein complex that consists of a homo- or heterodimer of members of a family of structurally related proteins that contain a conserved N-terminal region called the Rel homology domain (RHD). In the nucleus, NF-kappaB complexes act as transcription factors. In unstimulated cells, NF-kappaB dimers are sequestered in the cytoplasm by IkappaB monomers; signals that induce NF-kappaB activity cause degradation of IkappaB, allowing NF-kappaB dimers to translocate to the nucleus and induce gene expression. (Gene Ontology, GO_0071159)
Set type: cellular component
Association: protein-cellular component associations from automated text-mining of biomedical literature
Measurement: association by text-mining

Genes (91):
- NFKBIA (NFKB inhibitor alpha)
- REL (REL proto-oncogene, NF-kB subunit)
- RELA (RELA proto-oncogene, NF-kB subunit)
- RELB (RELB proto-oncogene, NF-kB subunit)
- NFKBIB (NFKB inhibitor beta)
- TNF (tumor necrosis factor)
- NFKB1 (nuclear factor kappa B subunit 1)
- IL1B (interleukin 1 beta)
- IKBKB (inhibitor of nuclear factor kappa B kinase subunit beta)
- TNK1 (tyrosine kinase non receptor 1)
- ANK1 (ankyrin 1)
- JUN (Jun proto-oncogene, AP-1 transcription factor subunit)
- FGF16 (fibroblast growth factor 16)
- BCL3 (BCL3 transcription coactivator)
- NFKBIE (NFKB inhibitor epsilon)
- NFKB2 (nuclear factor kappa B subunit 2)
- PTGS2 (prostaglandin-endoperoxide synthase 2)
- IL10 (interleukin 10)
- CEP104 (centrosomal protein 104)
- CD40 (CD40 molecule)
- IRF1 (interferon regulatory factor 1)
- CXCL8 (C-X-C motif chemokine ligand 8)
- TRAF3 (TNF receptor associated factor 3)
- FGL2 (fibrinogen like 2)
- TRAF1 (TNF receptor associated factor 1)
- ICAM1 (intercellular adhesion molecule 1)
- FOS (Fos proto-oncogene, AP-1 transcription factor subunit)
- BIRC3 (baculoviral IAP repeat containing 3)
- CARD11 (caspase recruitment domain family member 11)
- BLK (BLK proto-oncogene, Src family tyrosine kinase)
- IKBKG (inhibitor of nuclear factor kappa B kinase regulatory subunit gamma)
- SLAMF1 (signaling lymphocytic activation molecule family member 1)
- AZGP1 (alpha-2-glycoprotein 1, zinc-binding)
- TRAF4 (TNF receptor associated factor 4)
- MAPK3 (mitogen-activated protein kinase 3)
- BCL2A1 (BCL2 related protein A1)
- SH2B3 (SH2B adaptor protein 3)
- IL6 (interleukin 6)
- BCL2L1 (BCL2 like 1)
- IL1A (interleukin 1 alpha)
- BTG2 (BTG anti-proliferation factor 2)
- JUND (JunD proto-oncogene, AP-1 transcription factor subunit)
- PLK3 (polo like kinase 3)
- AKR1C1 (aldo-keto reductase family 1 member C1)
- TCL1A (TCL1 family AKT coactivator A)
- TAB1 (TGF-beta activated kinase 1 (MAP3K7) binding protein 1)
- ASL (argininosuccinate lyase)
- CSF1R (colony stimulating factor 1 receptor)
- HDAC3 (histone deacetylase 3)
- PTGIS (prostaglandin I2 synthase)
- CCND1 (cyclin D1)
- IFI16 (interferon gamma inducible protein 16)
- STAT6 (signal transducer and activator of transcription 6)
- ECI1 (enoyl-CoA delta isomerase 1)
- TNFRSF10A (TNF receptor superfamily member 10a)
- CD40LG (CD40 ligand)
- CD70 (CD70 molecule)
- SELE (selectin E)
- ALCAM (activated leukocyte cell adhesion molecule)
- TNFAIP3 (TNF alpha induced protein 3)
- IFNB1 (interferon beta 1)
- NFAT5 (nuclear factor of activated T cells 5)
- SLURP1 (secreted LY6/PLAUR domain containing 1)
- TRAF2 (TNF receptor associated factor 2)
- KYAT1 (kynurenine aminotransferase 1)
- ACOT1 (acyl-CoA thioesterase 1)
- CDKN2A (cyclin dependent kinase inhibitor 2A)
- TGM4 (transglutaminase 4)
- IL2 (interleukin 2)
- NDRG1 (N-myc downstream regulated 1)
- NR3C1 (nuclear receptor subfamily 3 group C member 1)
- CTF1 (cardiotrophin 1)
- TFF3 (trefoil factor 3)
- KLRA1P (killer cell lectin like receptor A1, pseudogene)
- ATF2 (activating transcription factor 2)
- MALT1 (MALT1 paracaspase)
- PTN (pleiotrophin)
- MYLK3 (myosin light chain kinase 3)
- CEBPB (CCAAT enhancer binding protein beta)
- SLC5A5 (solute carrier family 5 member 5)
- ADRB1 (adrenoceptor beta 1)
- TSHR (thyroid stimulating hormone receptor)
- PRLR (prolactin receptor)
- CXCL1 (C-X-C motif chemokine ligand 1)
- CSN2 (casein beta)
- RBPJ (recombination signal binding protein for immunoglobulin kappa J region)
- BIRC2 (baculoviral IAP repeat containing 2)
- CD86 (CD86 molecule)
- CTSA (cathepsin A)
- TLR4 (toll like receptor 4)
- TGFB1 (transforming growth factor beta 1)
